# card9

Organism: Homo sapiens
Source: Harmonizome dataset GeneRIF Biological Term Annotations
Set type: biological term
Association: gene-biological term associations from literature-supported statements describing functions of genes
Measurement: association by literature curation

caspase recruitment domain family, member 9. The protein encoded by this gene is a member of the CARD protein family, which is defined by the presence of a characteristic caspase-associated recruitment domain (CARD). CARD is a protein interaction domain known to participate in activation or suppression of CARD containing members of the caspase family, and thus plays an important regulatory role in cell apoptosis. This protein was identified by its selective association with the CARD domain of BCL10, a postive regulator of apoptosis and NF-kappaB activation, and is thought to function as a molecular scaffold for the assembly of a BCL10 signaling complex that activates NF-kappaB. Several alternatively spliced transcript variants have been observed, but their full-length nature is not clearly defined. [provided by RefSeq, Jul 2008] (NCBI Entrez Gene Database, 64170)

Genes (14):
RNF186, NFKB1, VHL, SNAPC4, IL2, CARD9, CLEC7A, IL18RAP, RASGRF1, RAD50, NOD2, IL23R, HRAS, REL
